high-density lipoprotein particle binding (GO:0008035)
Mus musculus, miEAA, GO Annotations mature

microRNAs (2):
- mmu-miR-124-3p
- mmu-miR-9-5p
